Hydrocephalus Syndrome
Homo sapiens, Harmonizome dataset DisGeNET Gene-Disease Associations

Link: https://www.disgenet.org/browser/0/1/0/C0265216
Set type: disease
Association: gene-disease associations curated from genetic association studies
Measurement: genetic association by data aggregation from genome-wide association and other genetic association studies

Genes (20):
AVPR2, CALM1, CALM2, CALM3, CAMKMT, CNTN5, CNTN6, COL4A1, COL4A3, COL4A4, COL4A5, COL4A6, ENOPH1, FN1, KRIT1, L1CAM, MYO1E, NRCAM, OTC, ST14
